Organism: Xenopus tropicalis
Source: Alliance of Genome Resources disease annotations
Evidence codes: IEA electronic annotation

Associated genes (14):
- ccr2 (chemokine (C-C motif) receptor 2): implicated via orthology, IEA based on CCR1 (Hsa) | marker via orthology, IEA based on Ccr5 (Rno)
- il18bp (interleukin 18 binding protein): implicated via orthology, IEA based on IL18BP (Hsa)
- kdr (kinase insert domain receptor): marker via orthology, IEA based on KDR (Hsa)
- kdrl (kinase insert domain receptor like): marker via orthology, IEA based on FLT1 (Hsa)
- LOC100489735 (matrix metalloproteinase-18): marker via orthology, IEA based on Mmp3 (Rno)
- LOC100491214 (matrix metalloproteinase-18): marker via orthology, IEA based on Mmp3 (Rno)
- LOC100491547 (matrix metalloproteinase-18): marker via orthology, IEA based on Mmp3 (Rno)
- LOC116406716 (transporter 2, ATP binding cassette subfamily B member): implicated via orthology, IEA based on TAP2 (Hsa)
- mmp9.2 (matrix metallopeptidase 9 gene 2): marker via orthology, IEA based on Mmp9 (Rno)
- npsr1 (neuropeptide S receptor 1): implicated via orthology, IEA based on NPSR1 (Hsa)
- tap2 (transporter 2, ATP-binding cassette, sub-family B (MDR/TAP)): implicated via orthology, IEA based on TAP2 (Hsa)
- vegfa (vascular endothelial growth factor A): marker via orthology, IEA based on VEGFA (Hsa), Vegfa (Rno)
- vegfb (vascular endothelial growth factor B): marker via orthology, IEA based on VEGFA (Hsa), Vegfa (Rno)
- XB22062350 (provisional ortholog of N-acetyltransferase 2): implicated via orthology, IEA based on NAT1 (Hsa), NAT2 (Hsa)

Further genes annotated to more specific terms (82):
- adam17 (ADAM metallopeptidase domain 17)
- apoc1 (apolipoprotein C-I)
- apoe (apolipoprotein E)
- bdnf (brain-derived neurotrophic factor)
- c3 (complement C3)
- casp1 (caspase 1)
- casp10 (caspase 10)
- casp8 (caspase 8)
- ccl20 (C-C motif chemokine ligand 20)
- ccl20.2 (C-C motif chemokine 20 gene 2)
- ccl20a (C-C motif chemokine 20)
- ccl27 (C-C motif chemokine ligand 27)
- cd40 (CD40 molecule, TNF receptor superfamily member 5)
- cldn1 (claudin 1)
- cldn23 (claudin 23)
- col6a6 (collagen, type VI, alpha 6)
- ctla4 (cytotoxic T-lymphocyte associated protein 4)
- ctse (cathepsin E)
- ctsg (cathepsin G)
- dock8 (dedicator of cytokinesis 8)
- f2 (coagulation factor II, thrombin)
- fcgr1 (Fc receptor, IgG, high affinity I)
- fcrla (high affinity immunoglobulin gamma Fc receptor I)
- fcrlb (Fc receptor like B)
- gstm1 (glutathione S-transferase mu 1)
- gstt1 (glutathione S-transferase theta 1)
- havcr1 (hepatitis A virus cellular receptor 1)
- hnmt (histamine N-methyltransferase)
- ifng (interferon gamma)
- il13ra1 (interleukin 13 receptor subunit alpha 1)
- il13ra2 (interleukin 13 receptor subunit alpha 2)
- il18 (interleukin 18 gene 1)
- il21r (interleukin 21 receptor)
- il4r (interleukin 4 receptor)
- LOC100485927 (toll-like receptor 2 type-2)
- LOC100488536 (hepatitis A virus cellular receptor 1 homolog)
- LOC100490385 (glutathione S-transferase P 1)
- LOC100491968 (complement C3)
- LOC100492134 (complement C3)
- LOC100492966 (A.superbus venom factor 1)
- LOC100494132 (Fc receptor-like protein 6)
- LOC100494460 (Fc receptor-like protein 2)
- LOC100494615 (ovomucoid)
- LOC100495962 (toll-like receptor 8)
- LOC100496716 (interleukin-18)
- LOC100497762 (complement C3)
- LOC100497914 (complement C3)
- LOC101730710 (glutathione S-transferase P 1)
- LOC101732468 (hepatitis A virus cellular receptor 1 homolog)
- LOC101734099 (complement C3)
- LOC105947414 (adapter protein CIKS)
- LOC105948365 (uncharacterized LOC105948365)
- LOC108646250 (complement C3)
- LOC116406858 (high affinity immunoglobulin gamma Fc receptor I-like)
- LOC116406860 (Fc receptor-like protein 3)
- mbl2 (mannose binding lectin 2)
- ms4a1 (membrane spanning 4-domains A1)
- nfkbia (NFKB inhibitor alpha)
- nfkbiz (NFKB inhibitor zeta)
- ngf (nerve growth factor)
- ngfr (nerve growth factor receptor)
- nod1 (nucleotide binding oligomerization domain containing 1)
- nr1i2 (nuclear receptor subfamily 1 group I member 2)
- ntrk1 (neurotrophic receptor tyrosine kinase 1)
- pcdh1 (protocadherin 1)
- relb (v-rel avian reticuloendotheliosis viral oncogene homolog B)
- sell (selectin L)
- selp (selectin P)
- shoc2 (SHOC2 leucine-rich repeat scaffold protein)
- stat6 (signal transducer and activator of transcription 6)
- tgfb1 (transforming growth factor beta 1)
- timd4 (T cell immunoglobulin and mucin domain containing 4)
- tlr2 (toll like receptor 2)
- tlr7 (toll like receptor 7)
- tlr8 (toll like receptor 8)
- tmem79 (transmembrane protein 79)
- tnf (tumor necrosis factor)
- tnfaip6 (TNF alpha induced protein 6)
- trpv3 (transient receptor potential cation channel, subfamily V, member 3)
- vdr (vitamin D receptor)
- wasl (WASP like actin nucleation promoting factor)
- XB5960289 (provisional ortholog of Fc receptor like 4)

Disease: allergic contact dermatitis
A contact dermatitis that is an allergic skin reaction to foreign chemical or substances leading to red, itchy, weepy reaction where the skin has come into contact with a substance that the immune system recognizes as foreign.
Identifier: DOID:3042
Synonyms: Allergic Contact Dermatitides; allergic eczema; Allergic Eczematous Dermatitides; Allergic Eczematous Dermatitis; atopic eczema
Parent terms: is a contact dermatitis; is a Delayed Hypersensitivity
Child terms with annotated genes: atopic dermatitis (85)
